GO0007566 embryo implantation
Homo sapiens, miEAA, miRWalk GO mature

microRNAs (81):
hsa-let-7a-5p hsa-let-7b-5p hsa-let-7c-5p hsa-miR-1-3p hsa-miR-100-5p hsa-miR-101-3p hsa-miR-103a-3p hsa-miR-107 hsa-miR-124-3p hsa-miR-125a-5p hsa-miR-125b-5p hsa-miR-128-3p hsa-miR-130b-3p hsa-miR-132-3p hsa-miR-137-3p hsa-miR-143-3p hsa-miR-146a-5p hsa-miR-149-5p hsa-miR-15a-5p hsa-miR-15b-5p hsa-miR-16-5p hsa-miR-17-5p hsa-miR-181a-5p hsa-miR-182-5p hsa-miR-183-5p
hsa-miR-186-5p hsa-miR-18a-3p hsa-miR-1908-5p hsa-miR-1914-5p hsa-miR-193b-3p hsa-miR-197-3p hsa-miR-199a-5p hsa-miR-200c-3p hsa-miR-204-5p hsa-miR-21-5p hsa-miR-210-3p hsa-miR-218-5p hsa-miR-221-3p hsa-miR-222-3p hsa-miR-223-3p hsa-miR-23a-3p hsa-miR-25-3p hsa-miR-26a-5p hsa-miR-26b-5p hsa-miR-296-3p hsa-miR-299-5p hsa-miR-29b-3p hsa-miR-30a-5p hsa-miR-30e-3p hsa-miR-320a-3p
hsa-miR-328-3p hsa-miR-330-5p hsa-miR-331-3p hsa-miR-335-5p hsa-miR-338-3p hsa-miR-33a-5p hsa-miR-346 hsa-miR-361-5p hsa-miR-372-3p hsa-miR-373-3p hsa-miR-377-3p hsa-miR-378a-3p hsa-miR-3934-5p hsa-miR-423-5p hsa-miR-451a hsa-miR-484 hsa-miR-500a-3p hsa-miR-615-3p hsa-miR-652-3p hsa-miR-659-3p hsa-miR-744-5p hsa-miR-760 hsa-miR-877-3p hsa-miR-9-5p hsa-miR-92a-1-5p
hsa-miR-92a-3p hsa-miR-92b-3p hsa-miR-93-5p hsa-miR-98-5p hsa-miR-99a-5p hsa-miR-99b-3p
